GOMF_DINUCLEOTIDE_PHOSPHATASE_ACTIVITY
Homo sapiens, MSigDB 2026.2.Hs, GO molecular function

dinucleotide phosphatase activity

Exact source: GO:0004551

Members (8):
- FLAD1 (flavin adenine dinucleotide synthetase 1)
- NUDT12 (nudix hydrolase 12)
- NUDT13 (nudix hydrolase 13)
- NUDT6 (nudix hydrolase 6)
- NUDT17 (nudix hydrolase 17)
- SELENOO (selenoprotein O)
- ENPP1 (ectonucleotide pyrophosphatase/phosphodiesterase 1)
- ENPP5 (ectonucleotide pyrophosphatase/phosphodiesterase family member 5)
